Organism: Macaca mulatta
Source: Gene Ontology annotations
Aspect: biological process
Evidence codes: IBA biological aspect of ancestor; IEA electronic annotation; ISS sequence or structural similarity

Genes annotated directly (3):
- CGAS (cyclic GMP-AMP synthase): involved in, IEA; IBA
- IL23A (interleukin 23 subunit alpha): involved in, IBA; IEA
- LILRB1 (leukocyte immunoglobulin like receptor B1): involved in, ISS

Genes annotated directly: involved in, IEA (24):
AIM2 APOBEC3G DTX3L HSP90AA1 IL12B IL12RB1 IL23R MAVS PARP9 PQBP1 PTPN22 PYCARD RIGI SELENOK SIN3A STAT1 STING1 TOMM70 TRAF3IP2 TRIM22 TRIM44 TRIM6 ZC3H12A ZDHHC1

GO term: positive regulation of defense response to virus by host
Any host process that results in the promotion of antiviral immune response mechanisms, thereby limiting viral replication.
Identifier: GO:0002230
Synonyms: positive regulation of antiviral response by host; up regulation of antiviral response by host; up-regulation of antiviral response by host; upregulation of antiviral response by host
Parent terms: is a regulation of defense response to virus by host
